GOBP_SMALL_MOLECULE_CATABOLIC_PROCESS
Mus musculus, MSigDB 2026.2.Mm, GO biological process

small molecule catabolic process

Exact source: GO:0044282

Members (398):
Aadat Aasdhppt Aass Abat Abcb11 Abcd1 Abcd2 Abcd3 Abcd4 Abhd2 Abhd3 Acaa1a Acaa1b Acaa2 Acacb Acad10 Acad11 Acad12 Acad8 Acad9 Acadl Acadm Acads Acadsb Acadvl
Acat1 Acmsd Acot4 Acot7 Acot8 Acox1 Acox2 Acox3 Acoxl Acsbg2 Acsf3 Acsl5 Acss1 Acss2 Actn3 Ada Adal Adcy10 Adh1 Adh4 Adh5 Adh7 Adhfe1 Adipoq Adss2
Adtrp Afmid Agmat Agxt Agxt2 Aig1 Akr1a1 Akr1c18 Akr1d1 Akt1 Akt2 Aldh18a1 Aldh1a1 Aldh1a7 Aldh1b1 Aldh1l1 Aldh1l2 Aldh2 Aldh3b1 Aldh3b2 Aldh4a1 Aldh5a1 Aldh6a1 Aldh7a1 Aldoa
Aldob Amdhd1 Amdhd2 Amt Apoe Arg1 Asrgl1 Ass1 Atp2b4 Auh Bad Bcat1 Bcat2 Bckdha Bckdhb Bckdk Bcl2l13 Bdh1 Bdh2 Blmh Cbr1 Cbr1b Cbr3 Cbs Cda
Cdo1 Ces1a Ces1b Ces1c Ces1d Ces1e Ces1f Ces1g Ces1h Cnr1 Cpt1a Cpt1b Cpt2 Crat Crot Cryl1 Crym Csad Cubn Cyp1a1 Cyp24a1 Cyp26a1 Cyp26b1 Cyp26c1 Cyp27a1
Cyp27b1 Cyp2w1 Cyp39a1 Cyp46a1 Cyp4a10 Cyp4a12a Cyp4a12b Cyp4a14 Cyp4a29 Cyp4a30b Cyp4a31 Cyp4a32 Cyp4f14 Cyp4f15 Cyp4f18 Cyp4f40 Cyp7a1 Dao Dbt Dcxr Ddah1 Ddo Decr1 Decr2 Dera
Dhdh Dhtkd1 Dlat Dld Dlst Dpep1 Dpep2 Dpyd Ech1 Echdc1 Echdc2 Echs1 Eci1 Eci2 Eci3 Ehhadh Eno1 Eno2 Eno3 Enpp4 Entpd4 Entpd7 Esd Etfa Etfb
Etfbkmt Etfdh Faah Fabp1 Fah Fgf23 Foxk1 Foxk2 Ftcd Gad1 Gale Galk1 Galm Galt Gapdh Gapdhrt Gapdhrt2 Gatd1 Gcat Gcdh Gck Gcsh Gda Gk Gk2
Gk5 Glb1 Glb1l Glb1l2 Glb1l3 Gldc Glo1 Gls Gls2 Glud1 Glul Glyctk Gm1110 Gnmt Gnpda1 Gnpda2 Got1 Got2 Gpd2 Gpi1 Gpr87 Gpt Gpt2 Gstz1 Haao
Hacl1 Hadh Hadha Hadhb Hagh Haghl Hal Hao1 Hdc Hgd Hibadh Hibch Hk1 Hk2 Hmgcl Hmgcll1 Hnf4a Hoga1 Hpd Hsd17b10 Hsd17b14 Hsd17b4 Hsd17b6 Hsd3b7 Htt
Ido1 Ido2 Il4i1 Ilvbl Irs1 Irs2 Ivd Khk Kmo Kyat1 Kyat3 Kynu Ldha Ldhal6b Ldhb Ldhc Ldhd Lep Lipe Lonp2 Lpin1 Lpin2 Lpin3 Lrp5 Mat1a
Mccc1 Mccc2 Mfsd2a Mgat1 Miox Mlycd Mpi Mthfsl Mtln Mtor Mtrr Nagk Nos1 Nos2 Nos3 Npl Nqo2 Ntsr1 Nudt1 Nudt10 Nudt11 Nudt3 Nudt4 Nudt5 Oat
Oaz1 Obp2a Otc Oxct1 Oxct2a Oxct2b Padi3 Pah Park7 Pccb Pcx Pdxp Pex13 Pex2 Pex5 Pex7 Pfkfb1 Pfkfb2 Pfkl Pfkm Pfkp Pgam1 Pgam2 Pgk1 Pgm1
Phyh Pipox Pkm Plin3 Plin5 Pnkd Pnp Pnp2 Pon1 Pon2 Pon3 Ppara Ppard Ppat Ppm1k Prodh Prodh2 Pten Pycr1 Pycr2 Pycr3 Qprt Rbks Renbp Rimkla
Rimklb Scarb1 Scly Scp2 Sds Sdsl Sesn2 Shmt1 Shmt2 Slc16a1 Slc16a3 Slc25a12 Slc25a17 Slc25a44 Slc27a2 Slc27a4 Sord Srd5a3 Sult1b1 Sult1e1 Sult2a1 Sult2a2 Sult2a3 Sult2a4 Sult2a5
Sult2a6 Sult2a7 Sult2a8 Synj2 Tat Tdh Tdo2 Tigar Tkfc Tpi1 Trp53 Twist1 Tysnd1 Uox Upb1 Upp1 Upp2 Urad Urah Uroc1 Xdh Xylb Yap1
